# transcription elongation factor complex

Organism: Danio rerio
Source: Gene Ontology annotations
Aspect: cellular component
Evidence codes: IBA biological aspect of ancestor; IEA electronic annotation; ISS sequence or structural similarity

Any protein complex that interacts with RNA polymerase II to increase (positive transcription elongation factor) or reduce (negative transcription elongation factor) the rate of transcription elongation.

Genes annotated directly (3):
- ell2 (elongation factor for RNA polymerase II 2): part of, IEA; IBA
- ice2 (interactor of little elongation complex ELL subunit 2): part of, IEA
- elp4 (elongator acetyltransferase complex subunit 4): part of, ISS

Genes annotated directly: part of, IBA (5):
supt6h mllt1b si:ch73-61d6.3 mllt1a mllt3

Further genes annotated to more specific terms (18):
- supt5h (SPT5 homolog, DSIF elongation factor subunit)
- cdc73 (cell division cycle 73, Paf1/RNA polymerase II complex component, homolog (S. cerevisiae))
- eloal (elongin A, like)
- paf1 (PAF1 homolog, Paf1/RNA polymerase II complex component)
- cdk13 (cyclin dependent kinase 13)
- aff4 (ALF transcription elongation factor 4)
- skic8 (SKI8 subunit of superkiller complex)
- elob (elongin B)
- ccnk (cyclin K)
- ssrp1a (structure specific recognition protein 1a)
- aff3 (ALF transcription elongation factor 3)
- cdk12 (cyclin dependent kinase 12)
- tonsl (tonsoku-like, DNA repair protein)
- ccnt1 (cyclin T1)
- supt4h1 (SPT4 homolog, DSIF elongation factor subunit)
- leo1 (LEO1 component of Paf1/RNA polymerase II complex)
- ccnt2a (cyclin T2a)
- mms22l (MMS22-like, DNA repair protein)

Identifier: GO:0008023
Parent terms: is a nuclear protein-containing complex; part of nucleoplasm
Child terms with annotated genes: cyclin/CDK positive transcription elongation factor complex (5); Cdc73/Paf1 complex (4); DSIF complex (2); super elongation complex (2); FACT complex (3); elongin complex (2)
